# genitalia development

Organism: Mus musculus
Source: miEAA, miRPathDB GO Biological process mature

microRNAs (3):
- mmu-miR-503-5p
- mmu-miR-664-3p
- mmu-miR-211-5p
